Organism: Homo sapiens
Source: DisGeNET, all sources
Class: Neoplastic Process; Experimental Model of Disease

Score below 0.1, mostly text-mined (20):
- BCL2 (BCL2 apoptosis regulator)
- CASP3 (caspase 3)
- CASP9 (caspase 9)
- CAT (catalase)
- CREBBP (CREB binding lysine acetyltransferase)
- CST2 (cystatin SA)
- CST5 (cystatin D)
- CST6 (cystatin E/M)
- EGFR (epidermal growth factor receptor)
- EIF4E (eukaryotic translation initiation factor 4E)
- KNG1 (kininogen 1)
- MTX1 (metaxin 1)
- OPN1LW (opsin 1, long wave sensitive)
- ROS1 (ROS proto-oncogene 1, receptor tyrosine kinase)
- TNF (tumor necrosis factor)
- HSP90B2P (heat shock protein 90 beta family member 2, pseudogene)
- VEGFA (vascular endothelial growth factor A)
- PRMT5 (protein arginine methyltransferase 5)
- PAG1 (phosphoprotein membrane anchor with glycosphingolipid microdomains 1)
- PCBP4 (poly(rC) binding protein 4)

Disease: Sarcoma 180
UMLS: C0036211
